junctional sarcoplasmic reticulum membrane
Homo sapiens, Harmonizome dataset COMPARTMENTS Text-mining Protein Localization Evidence Scores

The part of the sarcoplasmic reticulum membrane that contains calcium release channels, is devoted to calcium release and is juxtaposed to transverse tubule membrane. The junctional sarcoplasmic reticulum membrane consists of the junctional region of the terminal cisterna membrane. (Gene Ontology, GO_0014701)

Set type: cellular component
Association: protein-cellular component associations from automated text-mining of biomedical literature
Measurement: association by text-mining

Genes (8):
CASQ1, CASQ2, ASPH, TRDN, RYR3, SDF4, ADCY2, DMD
